B Cell Muscle CL:0000236
Mus musculus, Enrichr library Tabula Muris

Set type: marker genes of a cell type
Resource: https://tabula-muris.ds.czbiohub.org/

Genes (76):
- Gpr132 (G protein-coupled receptor 132)
- Cd79a (CD79A antigen (immunoglobulin-associated alpha))
- Lcp1 (lymphocyte cytosolic protein 1)
- Coro1a (coronin, actin binding protein 1A)
- Cd52 (CD52 antigen)
- Ncf4 (neutrophil cytosolic factor 4)
- Sp140 (Sp140 nuclear body protein)
- Cd19 (CD19 antigen)
- B4galnt1 (beta-1,4-N-acetyl-galactosaminyl transferase 1)
- Gpr171 (G protein-coupled receptor 171)
- Hcls1 (hematopoietic cell specific Lyn substrate 1)
- Cd74 (CD74 antigen (invariant polypeptide of major histocompatibility complex, class II antigen-associated))
- Tnfrsf13c (tumor necrosis factor receptor superfamily, member 13c)
- Fcrl1 (Fc receptor-like 1)
- Fcrla (Fc receptor-like A)
- P2ry10 (purinergic receptor P2Y, G-protein coupled 10)
- Il21r (interleukin 21 receptor)
- Pik3ap1 (phosphoinositide-3-kinase adaptor protein 1)
- Syk (spleen tyrosine kinase)
- Ptprc (protein tyrosine phosphatase receptor type C)
- Cd86 (CD86 antigen)
- Spib (Spi-B transcription factor (Spi-1/PU.1 related))
- Blk (Blk proto-oncogene, Src family tyrosine kinase)
- Ralgps2 (Ral GEF with PH domain and SH3 binding motif 2)
- Stap1 (signal transducing adaptor family member 1)
- Cd79b (CD79B antigen)
- Hvcn1 (hydrogen voltage-gated channel 1)
- Dusp2 (dual specificity phosphatase 2)
- Arhgap30 (Rho GTPase activating protein 30)
- Ptk2b (PTK2 protein tyrosine kinase 2 beta)
- Sell (selectin, lymphocyte)
- Mef2c (myocyte enhancer factor 2C)
- Btla (B and T lymphocyte associated)
- Pax5 (paired box 5)
- Cr2 (complement receptor 2)
- Pou2af1 (POU domain, class 2, associating factor 1)
- Cd37 (CD37 antigen)
- Bank1 (B cell scaffold protein with ankyrin repeats 1)
- Satb1 (special AT-rich sequence binding protein 1)
- Acap1 (ArfGAP with coiled-coil, ankyrin repeat and PH domains 1)
- Ms4a1 (membrane-spanning 4-domains, subfamily A, member 1)
- Ptprcap (protein tyrosine phosphatase receptor type C polypeptide-associated protein)
- Ccr7 (C-C motif chemokine receptor 7)
- Napsa (napsin A aspartic peptidase)
- Inpp5d (inositol polyphosphate-5-phosphatase D)
- Cd53 (CD53 antigen)
- Lyn (Lyn proto-oncogene, Src family tyrosine kinase)
- Stk17b (serine/threonine kinase 17b (apoptosis-inducing))
- Ikzf3 (IKAROS family zinc finger 3)
- Laptm5 (lysosomal-associated protein transmembrane 5)
- Cxcr5 (C-X-C motif chemokine receptor 5)
- Cd83 (CD83 antigen)
- Plcg2 (phospholipase C, gamma 2)
- Ltb (lymphotoxin B)
- Cd72 (CD72 antigen)
- Ccr6 (C-C motif chemokine receptor 6)
- Stat4 (signal transducer and activator of transcription 4)
- Il2rg (interleukin 2 receptor, gamma chain)
- Ptpn6 (protein tyrosine phosphatase, non-receptor type 6)
- Nfkbid (nuclear factor of kappa light polypeptide gene enhancer in B cells inhibitor, delta)
- Haao (3-hydroxyanthranilate 3,4-dioxygenase)
- Sash3 (SAM and SH3 domain containing 3)
- Ppp1r16b (protein phosphatase 1, regulatory subunit 16B)
- Arhgdib (Rho, GDP dissociation inhibitor beta)
- Plac8 (placenta-specific 8)
- Sp110 (Sp110 nuclear body protein)
- Dok3 (docking protein 3)
- Ly6d (lymphocyte antigen 6 family member D)
- Il10ra (interleukin 10 receptor, alpha)
- Gmfg (glia maturation factor, gamma)
- Prkcb (protein kinase C, beta)
- Btk (Bruton agammaglobulinemia tyrosine kinase)
- Cytip (cytohesin 1 interacting protein)
- B3gnt7 (UDP-GlcNAc:betaGal beta-1,3-N-acetylglucosaminyltransferase 7)
- Fam107b (family with sequence similarity 107, member B)
- Cd22 (CD22 antigen)
